# ADP-ribosylserine-[protein] hydrolase activity

Organism: Bos taurus
Source: Gene Ontology annotations
Aspect: molecular function
Evidence codes: IBA biological aspect of ancestor; IEA electronic annotation; ISS sequence or structural similarity

Catalysis of the reaction: O-(ADP-D-ribosyl)-L-seryl-[protein] + H2O = ADP-D-ribose + L-seryl-[protein].

Genes annotated directly (1):
- ADPRS (ADP-ribosylserine hydrolase): enables, IBA; IEA; ISS

Identifier: GO:0140292
Synonyms: ADP-ribosylserine hydrolase activity
Parent terms: is a hydrolase activity, hydrolyzing N-glycosyl compounds; is a catalytic activity, acting on a protein
